Nef Mediated CD4 Down-regulation
Homo sapiens, Harmonizome dataset Reactome Pathways 2024

Link: https://reactome.org/PathwayBrowser/#/R-HSA-167590
Set type: pathway
Association: protein-pathway associations from curated pathways
Measurement: association by literature curation

Genes (9):
- AP2S1 (adaptor related protein complex 2 subunit sigma 1)
- ATP6V1H (ATPase H+ transporting V1 subunit H)
- AP2B1 (adaptor related protein complex 2 subunit beta 1)
- AP2A2 (adaptor related protein complex 2 subunit alpha 2)
- LCK (LCK proto-oncogene, Src family tyrosine kinase)
- ARF1 (ARF GTPase 1)
- CD4 (CD4 molecule)
- AP2A1 (adaptor related protein complex 2 subunit alpha 1)
- AP2M1 (adaptor related protein complex 2 subunit mu 1)
